Sphingomyelin Biosynthetic Process (GO:0006686)
Homo sapiens, Enrichr library GO Biological Process 2026

Set type: genes annotated to a Gene Ontology biological process
Resource: http://www.geneontology.org/

Genes (13):
ABCA8, CERS5, KDSR, SPTLC2, SGMS2, CERT1, OSBP, VAPA, DEGS1, SPTSSA, SAMD8, SPTLC1, SGMS1
